EBF2 (EBF transcription factor 2)
Homo sapiens, ChEA3 tissue library, muscle

Content: genes co-expressed with the factor in samples of this tissue

Co-expressed genes (300):
MEOX2, COL5A3, ASPN, EBF1, PLP1, KRT39, TCF4, OTOF, SASH1, NRK, ITM2A, PRND, ENPP2, NR3C1, CAPN6, C1QTNF3, PLPPR4, TENM1, TSHZ2, CHODL, RP11-452D12.1, OGN, AGTR1, DCAF12L2, AC240274.1,
PECAM1, MDFIC, CCN3, PLAGL1, TNXB, CIDEB, ENPP6, USP16, PTGDR, CD34, THBS4, SERPINB4, ECM2, FNDC1, SEPTIN4, LETM1P2, SCARA5, NFIB, RP11-51L5.5, ARMCX4, NOTCH3, NCOA1, ARHGEF7, CBLB, KB-67B5.12,
EPGN, TPPP3, RP11-447L10.1, PEG10, RPL7P1, ARHGAP36, RGPD8, PNRC2P1, RSL24D1P1, PRR32, RUFY3, ARL5AP4, COL6A6, ERBB3, EXOSC3P1, DNM3, COX20P1, JAK1, PLEKHG4, PGAM4, POLR3DP1, UGDH, COL24A1, RCN1P2, RP11-152F13.10,
SERPINB7, CTD-2132N18.3, TGFB3, NNAT, TPM3P7, EFCAB14P1, RP11-490H24.5, SNX29P1, C8A, FTH1P2, RCN1P1, DIRC1, MYO16, RP11-111F16.2, VDAC1P4, CRYBG1, RFTN2, RPS10-NUDT3, SNTB2, ZNF385D, CNTNAP4, MED23, RASIP1, TUBBP2, PCDH12,
FMNL3, MYL5, PGAM1P7, SPDYA, TTC29, LYVE1, CALCRL, IGSF1, OGT, EMILIN3, KRT40, FHDC1, PEG3, CYP1B1, IL17B, PPP1R42, RP11-108A14.2, SULT1C3, PEAR1, AGMO, ZNF662, DCHS2, SHISA6, FMNL2, EFCAB14,
TCEAL7, CD93, PLCE1, HAO1, INS-IGF2, RPL22L1, HOXD8, EXOSC3, CFAP206, SNRPGP2, RP11-364P2.2, FAIM, SOX10, ARMC10P1, ADAM22, TACR3, RP11-321N4.5, PABPC1P2, AC019097.7, ATP1B4, IPO5, RNF135, EIF2A, CALCR, ZNF300P1,
PLA2G4A, MYH3, SRSF5, GLB1L, DBX1, RP11-872D17.8, COL21A1, EBF3, SYNE3, RP11-181C21.4, HTATSF1P2, GTF2IRD1P1, INKA2, RP11-601I15.1, CLCN5, EPB41L2, RP11-603J24.7, LDHAP7, RP11-561B11.2, TXNL4A, PTMAP8, SLC15A2, AC067945.3, ETS1, KCNE5,
PAFAH2, ATP5PBP2, USP50, ICOSLG, SPCS3, PNLIPRP3, RP11-51L5.7, CTD-2319I12.10, SPARCL1, DRD5P1, ABCA8, CUBN, AC092646.2, EDA, SNRK, ZFHX4, SLC2A3P4, PAX7, HOXD1, ABCC2, AC097721.1, ZNF322P1, ADCYAP1R1, RP11-618P17.4, RP5-998G20.1,
MYH8, POSTN, MTURN, RP13-225O21.5, SLC22A4, SUMO2P1, SUMO2P6, LSM3P3, RP1-232L22__B.1, CDC16, GCG, SLFN11, PRPF39, LRRC34, ANGPTL5, DPRXP5, EMG1, LRTM1, PSMD14, HEPHL1, PTGES3P3, RP11-15J10.1, TNMD, DCAF13P3, TMEM26,
DROSHA, DPM1, CARD10, AC138645.2, AKR1C7P, AC073621.2, COL15A1, MYCBP2, RNF144A, ANGPTL1, PHLDB1, AC027612.4, DIPK1C, TMEM132D, BOC, ARMC2, CSF1R, KIF24, ATP5PBP6, PTGR1, CNOT6L, HIF3A, GABRE, C1QTNF2, DCAF12L1,
RP11-371A22.1, TM4SF1, RP11-548K23.11, KERA, STAB1, AP000275.65, FGF4, TCEA1P4, ZNF135, CAPN7, LDHAP4, IGDCC4, AL022067.1, RP11-686D22.7, NRIP1, CSAD, GNE, CYP2F1, RP1-212G6.4, SLC49A3, TSPYL5, SAGE2P, RCN1, ANGPT2, CDH12P4,
PSME2P2, DCAF1, ARHGAP29, CH17-264B6.4, INSRR, MCAM, GGT8P, NRP1, S100A13, RAD9A, STAC, PDGFRL, EGFR, MFSD1, HERC3, TM2D1, ABCA10, IHO1, CDH5, NBPF1, PMS2P9, TTYH2, DMTF1, RP11-386B13.1, SRGAP3
